Channel-activating protease 1 (CAP1)
Therapeutic Target Database, literature-reported target

Gene: PRSS8
Synonyms: Serine protease 8; Prostasin; CAP1
EC number: EC 3.4.21.-
Function: Possesses a trypsin-like cleavage specificity with a preference for poly-basic substrates. Stimulates epithelial sodium channel (ENaC) activity through activating cleavage of the gamma subunits (SCNN1G).

Drugs by highest clinical status
Investigative: B3C (inhibitor)
